Organism: Sus scrofa
Source: Gene Ontology annotations
Aspect: biological process
Evidence codes: IBA biological aspect of ancestor; IEA electronic annotation

Genes annotated directly (1):
- CLN3 (CLN3 lysosomal/endosomal transmembrane protein, battenin): involved in, IBA; IEA

Genes annotated directly: involved in, IBA (22):
- A0A5G2QGH1
- LOC100523792
- LOC100523969
- LOC100524147
- LOC100524318
- LOC100524499
- LOC100626318
- LOC100626407
- LOC100626505
- LOC110255287
- LOC110261361 (orphan sodium- and chloride-dependent neurotransmitter transporter NTT5)
- SLC3A1 (solute carrier family 3 member 1)
- SLC6A1 (solute carrier family 6 member 1)
- SLC6A11 (solute carrier family 6 member 11)
- SLC6A12 (solute carrier family 6 member 12)
- SLC6A2 (solute carrier family 6 member 2)
- SLC6A3 (solute carrier family 6 member 3)
- SLC6A4 (solute carrier family 6 member 4)
- SLC6A6 (solute carrier family 6 member 6)
- SLC6A8 (solute carrier family 6 member 8)
- SLC7A14 (solute carrier family 7 member 14)
- SLC7A4 (solute carrier family 7 member 4)

Genes annotated directly: involved in, IEA (9):
SLC7A8, SLC3A2, SLC7A11, SLC7A5, SLC7A1, SLC38A2, SLC6A20, SLCO5A1, SLC7A2

Genes annotated directly: involved in, IEA; IBA (4):
LOC100628233, LOC100523440, LOC100523609, SLC7A3

Further genes annotated to more specific terms (77):
SLC6A14, TTYH2, SLC38A4, GJA1, SLC1A7, SLC16A10, VPS54, TSPO2, UCP2, KCNK1, SLC6A15, SLC25A26, LRRC8B, SLC7A13, SLC25A45, SLC38A7, SLC25A15, TMEM44, LRRC8A, SLC38A9, SLC6A9, SFXN2, SLC6A13, SLC36A3, SLCO3A1,
SLC43A2, SLC66A1, LRRC8D, SLC36A1, LLGL2, MFSD12, SLC38A11, SLC22A4, SLC32A1, SLC1A3, SLC6A7, SLC17A6, SLC38A10, CLTRN, ARL6IP5, SLC38A3, LOC100522735, SLC15A4, SLC1A6, SLC6A5, SLC1A4, SLC25A22, SLC25A12, SLC38A5, SLC1A5,
SLC6A17, A0A8W4FIG0, ACE2, LOC100523732, SLC38A6, LRRC8E, SLC43A1, SLC22A2, SLC1A1, SLC6A19, SLC7A10, SLC38A8, SFXN3, CTNS, SLC17A7, SLC25A38, BEST1, SFXN1, SLC36A4, TTYH3, SLC17A8, SLC25A13, SLC1A2, SLC16A2, SLC38A1,
LOC100156775, SLC36A2

GO term: amino acid transport
The directed movement of amino acids, organic acids containing one or more amino substituents, into, out of or within a cell, or between cells, by means of some agent such as a transporter or pore.
Identifier: GO:0006865
Parent terms: is a transport
Child terms with annotated genes: amino acid transmembrane transport (91); acidic amino acid transport (30); basic amino acid transport (13); neutral amino acid transport (44); L-amino acid transport (69); gamma-aminobutyric acid transport (8); ornithine transport (2); tryptophan transport (5); hydroxyproline transport (1); D-amino acid transport (3)
